Disease: cranioectodermal dysplasia 3
Species: Homo sapiens
Database: Rat Genome Database disease ontology annotations
Description: A cranioectodermal dysplasia that has material basis in homozygous mutation in the IFT43 gene on chromosome 14q24.
Identifier: DOID:0080805
Synonyms: CED3
Parent terms: is a cranioectodermal dysplasia
Evidence codes: IAGP association of genotype and phenotype

Genes annotated directly (1):
- IFT43 (intraflagellar transport 43): IAGP from OMIM; IAGP from ClinVar PMID:16199547; IAGP from ClinVar PMID:21378380; 1 more
